HOXD11
Homo sapiens, Harmonizome dataset Pathway Commons Protein-Protein Interactions

homeobox D11. This gene belongs to the homeobox family of genes. The homeobox genes encode a highly conserved family of transcription factors that play an important role in morphogenesis in all multicellular organisms. Mammals possess four similar homeobox gene clusters, HOXA, HOXB, HOXC and HOXD, located on different chromosomes, consisting of 9 to 11 genes arranged in tandem. This gene is one of several homeobox HOXD genes located in a cluster on chromosome 2. Deletions that remove the entire HOXD gene cluster or the 5' end of this cluster have been associated with severe limb and genital abnormalities. The product of the mouse Hoxd11 gene plays a role in forelimb morphogenesis. [provided by RefSeq, Jul 2008] (NCBI Entrez Gene Database, 3237)

Link: http://www.ncbi.nlm.nih.gov/gene/3237
Set type: interacting protein
Association: protein-protein associations from low-throughput or high-throughput protein-protein interaction data
Measurement: association by data aggregation

Genes (2):
HMGB1 MEIS1
